# CENP-A containing nucleosome

Organism: Mus musculus
Source: Gene Ontology annotations
Aspect: cellular component
Evidence codes: IBA biological aspect of ancestor; IEA electronic annotation; ISO sequence orthology

A form of nucleosome located only at the centromere, in which the histone H3 is replaced by the variant form CENP-A (sometimes known as CenH3).

Genes annotated directly (1):
- Cenpa (centromere protein A): part of, IBA; IEA; ISO

Genes annotated directly: part of, ISO (12):
H2ac13, H2ac24, H2ac8, H2ac23, H2ac7, H2ac15, H2bc21, H2ac4, H2ac11, H2ac6, H4c1, H2ac22

Identifier: GO:0043505
Synonyms: CenH3 containing nucleosome; CENP-S-T-W-X; CNP-T-W-S-X complex
Parent terms: is a nucleosome; part of CENP-A containing chromatin
